Organism: Homo sapiens
Source: CellMarker 2.0
Tissue: Brain
Condition: normal

Marker genes (1):
- RBFOX3 (RNA binding fox-1 homolog 3): experiment (PMID 34429139)

Cell type: Nuclei neuron, Brain
Papers: Sex dependent glial-specific changes in the chromatin accessibility landscape in late-onset Alzheimer's disease brains. Molecular neurodegeneration 2021 (PMID 34429139)
